trabecula morphogenesis (GO:0061383)
Homo sapiens, miEAA, GO Annotations indirect mature

microRNAs (91):
- hsa-miR-101-3p
- hsa-miR-122-5p
- hsa-miR-1227-5p
- hsa-miR-1233-5p
- hsa-miR-124-3p
- hsa-miR-1252-3p
- hsa-miR-125a-3p
- hsa-miR-128-1-5p
- hsa-miR-128-2-5p
- hsa-miR-1304-3p
- hsa-miR-133a-5p
- hsa-miR-133b
- hsa-miR-146a-5p
- hsa-miR-146b-5p
- hsa-miR-155-5p
- hsa-miR-185-5p
- hsa-miR-200b-3p
- hsa-miR-200b-5p
- hsa-miR-200c-3p
- hsa-miR-2054
- hsa-miR-218-5p
- hsa-miR-221-3p
- hsa-miR-2278
- hsa-miR-2467-3p
- hsa-miR-31-3p
- hsa-miR-31-5p
- hsa-miR-3183
- hsa-miR-3187-3p
- hsa-miR-320c
- hsa-miR-331-5p
- hsa-miR-340-5p
- hsa-miR-3613-3p
- hsa-miR-3646
- hsa-miR-3678-3p
- hsa-miR-375-3p
- hsa-miR-3934-5p
- hsa-miR-3936
- hsa-miR-4446-3p
- hsa-miR-4456
- hsa-miR-4517
- hsa-miR-4519
- hsa-miR-4520-2-3p
- hsa-miR-4520-3p
- hsa-miR-4529-5p
- hsa-miR-4640-5p
- hsa-miR-4675
- hsa-miR-4687-3p
- hsa-miR-4721
- hsa-miR-4722-5p
- hsa-miR-4723-3p
- hsa-miR-4725-5p
- hsa-miR-4726-5p
- hsa-miR-4741
- hsa-miR-4753-5p
- hsa-miR-4779
- hsa-miR-483-3p
- hsa-miR-483-5p
- hsa-miR-490-3p
- hsa-miR-504-3p
- hsa-miR-504-5p
- hsa-miR-541-3p
- hsa-miR-548ac
- hsa-miR-548bb-3p
- hsa-miR-548d-3p
- hsa-miR-548h-3p
- hsa-miR-548z
- hsa-miR-5583-3p
- hsa-miR-577
- hsa-miR-592
- hsa-miR-597-5p
- hsa-miR-607
- hsa-miR-6499-3p
- hsa-miR-6508-3p
- hsa-miR-6509-5p
- hsa-miR-654-5p
- hsa-miR-6733-3p
- hsa-miR-6762-5p
- hsa-miR-6768-3p
- hsa-miR-6769a-5p
- hsa-miR-6769b-3p
- hsa-miR-6769b-5p
- hsa-miR-6778-5p
- hsa-miR-6800-3p
- hsa-miR-6816-3p
- hsa-miR-6845-5p
- hsa-miR-6847-5p
- hsa-miR-6877-5p
- hsa-miR-6881-5p
- hsa-miR-7110-3p
- hsa-miR-764
- hsa-miR-92a-2-5p
